GO term: negative thymic T cell selection
Species: Mus musculus
Database: Gene Ontology annotations
Description: The process of elimination of immature T cells in the thymus which react strongly with self-antigens.
Identifier: GO:0045060
Synonyms: negative thymic T lymphocyte selection; negative thymic T-cell selection; negative thymic T-lymphocyte selection
Parent terms: is a negative T cell selection; is a thymic T cell selection
Aspect: biological process
Evidence codes: IBA biological aspect of ancestor; IDA direct assay; IGI genetic interaction; IMP mutant phenotype

Genes annotated directly (14):
- Aire (autoimmune regulator): acts upstream of or within, IGI with Atg5 (occurs in medullary thymic epithelial cell) PMID:23382543 | involved in, IBA
- Atg5 (autophagy related 5): acts upstream of or within, IGI with Aire (occurs in medullary thymic epithelial cell) PMID:23382543; IMP (occurs in medullary thymic epithelial cell) PMID:23382543
- Ccr7 (C-C motif chemokine receptor 7): involved in, IMP PMID:17785582
- Cd28 (CD28 antigen): acts upstream of or within, IMP PMID:10429671
- Cd3e (CD3 antigen, epsilon polypeptide): acts upstream of or within, IDA PMID:7630421
- Cd74 (CD74 antigen (invariant polypeptide of major histocompatibility complex, class II antigen-associated)): acts upstream of or within, IMP PMID:7679955
- Dock2 (dedicator of cyto-kinesis 2): acts upstream of or within, IMP PMID:12871644
- Fas (Fas cell surface death receptor): acts upstream of or within, IMP PMID:10429671
- Gli3 (GLI-Kruppel family member GLI3): involved in, IMP PMID:19667090
- Mink1 (misshapen-like kinase 1 (zebrafish)): acts upstream of or within, IMP PMID:15608642
- Ptprc (protein tyrosine phosphatase receptor type C): acts upstream of or within, IMP PMID:8666928
- Shh (sonic hedgehog signaling molecule): involved in, IMP PMID:17227833
- Spn (sialophorin): acts upstream of or within, IMP PMID:10429671
- Zap70 (zeta-chain (TCR) associated protein kinase): acts upstream of or within, IMP PMID:7630421
